detection of biotic stimulus (GO:0009595)
Mus musculus, miEAA, GO Annotations indirect mature

microRNAs (1):
- mmu-miR-7a-5p
